Organism: Homo sapiens
Source: miEAA, GO Annotations indirect mature

microRNAs (104):
- hsa-miR-4701-3p
- hsa-miR-190a-3p
- hsa-miR-4426
- hsa-miR-7106-5p
- hsa-miR-192-5p
- hsa-miR-6768-3p
- hsa-miR-4784
- hsa-miR-5584-5p
- hsa-miR-1295b-5p
- hsa-miR-6769a-5p
- hsa-miR-127-3p
- hsa-miR-765
- hsa-miR-6075
- hsa-miR-4762-5p
- hsa-miR-3675-3p
- hsa-miR-323a-5p
- hsa-miR-6867-5p
- hsa-miR-6789-3p
- hsa-miR-1273h-5p
- hsa-miR-4673
- hsa-miR-1910-3p
- hsa-miR-215-5p
- hsa-miR-4647
- hsa-miR-15a-5p
- hsa-miR-4728-5p
- hsa-miR-6736-5p
- hsa-miR-410-3p
- hsa-miR-4651
- hsa-miR-17-5p
- hsa-miR-6797-3p
- hsa-miR-652-3p
- hsa-miR-5580-3p
- hsa-miR-574-5p
- hsa-miR-889-3p
- hsa-miR-3612
- hsa-miR-6780a-5p
- hsa-miR-455-3p
- hsa-miR-25-3p
- hsa-miR-548d-3p
- hsa-miR-16-5p
- hsa-miR-6785-5p
- hsa-miR-155-5p
- hsa-miR-6746-3p
- hsa-miR-490-3p
- hsa-miR-223-5p
- hsa-miR-4684-5p
- hsa-miR-1277-5p
- hsa-miR-3150b-3p
- hsa-miR-377-5p
- hsa-miR-7851-3p
- hsa-miR-3192-5p
- hsa-miR-6883-5p
- hsa-miR-4668-5p
- hsa-miR-3692-3p
- hsa-miR-4645-5p
- hsa-miR-1827
- hsa-miR-26b-5p
- hsa-miR-548ac
- hsa-miR-4484
- hsa-miR-876-3p
- hsa-miR-6769b-5p
- hsa-miR-6807-5p
- hsa-miR-511-3p
- hsa-miR-6779-5p
- hsa-miR-99a-5p
- hsa-miR-6086
- hsa-miR-548aa
- hsa-miR-100-5p
- hsa-miR-6076
- hsa-miR-30b-3p
- hsa-miR-650
- hsa-miR-2467-3p
- hsa-miR-548z
- hsa-miR-4689
- hsa-miR-6799-5p
- hsa-miR-5002-5p
- hsa-miR-4692
- hsa-miR-875-5p
- hsa-miR-3689c
- hsa-miR-4662b
- hsa-miR-4514
- hsa-miR-6499-3p
- hsa-miR-548bb-3p
- hsa-miR-6858-5p
- hsa-miR-6511a-5p
- hsa-miR-3689a-3p
- hsa-miR-1912-3p
- hsa-miR-5011-5p
- hsa-miR-5700
- hsa-miR-3689b-3p
- hsa-miR-4257
- hsa-miR-548h-3p
- hsa-miR-4710
- hsa-miR-548an
- hsa-miR-605-5p
- hsa-miR-548t-3p
- hsa-miR-3144-3p
- hsa-miR-548ap-3p
- hsa-miR-6134
- hsa-miR-6516-5p
- hsa-miR-1262
- hsa-miR-4668-3p
- hsa-miR-149-3p
- hsa-miR-6748-5p

microRNA set: crossover junction DNA endonuclease activity (GO:0008821)
